H3 histone acetyltransferase activity (GO:0010484)
Drosophila melanogaster, FlyEnrichr library GO Molecular Function 2018

Set type: genes annotated to a Gene Ontology molecular function

Genes (9):
Gcn5, chm, enok, nej, Ing5, Br140, Kdm5, Taf1, Eaf6
